Organism: Homo sapiens
Source: ChEA3 tissue library, lymphatic
Content: genes co-expressed with the factor in samples of this tissue

Co-expressed genes (300):
HS6ST1, ARHGEF10L, GAA, WDR13, SLC16A14, PRKACA, C2, HYAL1, FGFR4, C5, LCN12, PCK1, SDC1, MST1, MMP15, GREM2, GPT, ITIH4, C4B, HGD, ASPG, GOLT1A, CYP4F3, GOT1, APOC2,
ASS1, TMEM37, HAL, RIDA, CEBPA, OR10J6P, ITIH3, SLC67A1-AS, CHRD, POR, APOC1, RP11-350E12.4, PLIN5, SALL1, REEP6, FNDC4, NRG2, SDS, MUC13, RP11-736N17.9, ASL, CD99L2, AGXT, GCKR, CAMSAP3,
GJB1, RIPPLY1, MST1L, RP11-248B24.5, APOE, C4BPB, FAM20C, C8G, VASN, STARD10, MTSS2, SLC33A2, FAM20A, TMEM176A, CTH, ZNF467, APCS, ACNATP, C4A, MAT1A, RP5-966M1.6, TRMT112P4, FOXA2, NOL3, ACMSD,
LRP3, MTND4P19, APOB, PPARGC1A, BX842568.1, KRTAP5-6, SLC43A1, APOA2, NR1H4, QDPR, PCBD1, CEBPB, RP11-959F10.6, GRINA, PAH, ORM2, APOC4-APOC2, ARG1, MSRB1, BAAT, ABCC6, TAT, TLE6, CTB-96E2.2, VWA1,
C3P1, VTN, SLCO2B1, NGEF, PAEP, RILP, SDSL, CDA, SLC13A5, SERPINA10, LBP, ABCC6P1, SHROOM1, ERICH5, AC007325.2, SMOC1, CPN1, PCSK1, LDHD, CPN2, ORM1, SLC2A9, MCRIP2, SLC13A3, CYP4F2,
CFHR2, HPN, SLC67A1, LRG1, NHERF2, CYP4F12, RHOD, SPR, EFNA2, CD14, SHC2, CFI, APOC4, MGST1, RP11-740C1.2, TESC, DHODH, AGT, CYP2C18, PLXNB1, ZBTB7B, C2orf72, SLC12A7, HPD, HNF1A,
HPX, CPS1, CLRN3, RP11-336N8.2, MTG2, TGM3, TRIM55, C8B, PLA2G2A, ASPHD1, LYPD1, RTKN, TMT1B, DNER, F5, MOGAT1, SLC28A1, PRAP1, CNTFR, PC, RP5-1087E8.2, DUSP23, CFB, C8A, SLC17A9,
PLPPR1, GC, ATP2B2, CITED4, AMBP, CPLX2, CIMIP2C, SERPINA6, C4BPA, CREB3L3, H6PD, GPX3, KLHL29, LTBR, ALDH8A1, RAB17, FGB, SCTR, SDCBP2, MTARC2, FAM174C, PTPRH, DNAJC22, GLS2, ABCC2,
TYMP, UGT2B4, ABLIM2, RP11-1113L8.2, AVPI1, PGLYRP2, ABCC3, NRBP2, FXYD2, ASGR1, CFHR4, GCNT1P4, EFNA1, CYP21A2, MPST, MBL2, MGLL, SLC27A2, SNORC, UGT3A1, PNKD, PLA2G12B, CES1, IGFBP1, ANGPTL3,
AC005077.14, DACT2, METRN, SERPING1, TGFBR3L, CHST8, MASP2, RAP2CP1, ALDH4A1, GUCA2B, ABCG5, ZNF511-PRAP1, F12, CYP4F11, EPS8L2, KAAG1, GRAMD4, OGDHL, DEFB1, HJV, F7, GS1-21A4.2, SLCO1B1, RGN, FAM222A,
GPT2, RAB20, A1CF, ESRRA, CDIPT, HSD17B6, PDE1C, C6, LRRC73, TCEA3, APOC3, FA2H, SLC46A1, HAO1, RARA, HOGA1, DUSP9, HSPB6, SLC22A17, ITIH2, SP5, ACADS, PLVAP, HPR, NAT8,
RP11-255M6.1, NAGLU, TAFA5, SLC66A2, FZD8, ECHDC2, SLC25A15, PEPD, FGA, NRTN, MTARC1, ACY1, ECHDC3, CYP2E1, CTB-50L17.14, MLXIPL, RBP1, C1S, PHC2, VN1R48P, FN3K, DOK4, OBSL1, PGBD5, HSD3B7

Transcription factor: RXRA (retinoid X receptor alpha)
